GO term: adenine phosphoribosyltransferase activity
Species: Mus musculus
Database: Gene Ontology annotations
Description: Catalysis of the reaction: AMP + diphosphate = adenine + 5-phospho-alpha-D-ribose 1-diphosphate.
Identifier: GO:0003999
Parent terms: is a purine phosphoribosyltransferase activity
Aspect: molecular function
Evidence codes: IBA biological aspect of ancestor; IDA direct assay; IEA electronic annotation; IGI genetic interaction; IMP mutant phenotype; ISO sequence orthology; ISS sequence or structural similarity

Genes annotated directly (1):
- Aprt (adenine phosphoribosyl transferase): enables, IDA PMID:1235912; IDA PMID:198184; IDA PMID:6307822; IDA (has input adenine) PMID:6307822; 15 more
